Disease: mosaic variegated aneuploidy syndrome 3
Species: Caenorhabditis elegans
Database: Alliance of Genome Resources disease annotations
Description: A mosaic variegated aneuploidy syndrome that has material basis in homozygous mutation in the TRIP13 gene on chromosome 5p15 that results in no detectable TRIP13 protein.
Identifier: DOID:0080689
Synonyms: MVA3
Parent terms: is a autosomal recessive disease; is a mosaic variegated aneuploidy syndrome
Evidence codes: IEA electronic annotation

Associated genes (1):
- pch-2 (Putative pachytene checkpoint protein 2): implicated via orthology, IEA based on TRIP13 (Hsa)
